GO term: hindbrain morphogenesis
Species: Mus musculus
Database: Gene Ontology annotations
Description: The process in which the anatomical structure of the hindbrain is generated and organized. The hindbrain is the region consisting of the medulla, pons and cerebellum. Areas of the hindbrain control motor and autonomic functions.
Identifier: GO:0021575
Parent terms: is a anatomical structure morphogenesis; part of hindbrain development
Child terms with annotated genes: hindbrain formation (1); hindbrain structural organization (2); cerebellum morphogenesis (62)
Aspect: biological process
Evidence codes: IGI genetic interaction; IMP mutant phenotype

Genes annotated directly (4):
- Dlc1 (deleted in liver cancer 1): acts upstream of or within, IMP PMID:15710412
- Gsx2 (GS homeobox 2): acts upstream of or within, IMP PMID:9398437
- Hes1 (hes family bHLH transcription factor 1): acts upstream of or within, IGI with Hes3 PMID:11500373
- Hes3 (hes family bHLH transcription factor 3): acts upstream of or within, IGI with Hes1 PMID:11500373

Further genes annotated to more specific terms (62):
- Abl1 (Abl proto-oncogene 1, non-receptor tyrosine kinase)
- Abl2 (ABL proto-oncogene 2, non-receptor tyrosine kinase)
- Agtpbp1 (ATP/GTP binding protein 1)
- Atp2b2 (ATPase, Ca++ transporting, plasma membrane 2)
- Atp7a (ATPase, copper transporting, alpha polypeptide)
- Atxn2 (ataxin 2)
- Cacna1a (calcium channel, voltage-dependent, P/Q type, alpha 1A subunit)
- Cbln1 (cerebellin 1 precursor protein)
- Cbs (cystathionine beta-synthase)
- Ccdc134 (coiled-coil domain containing 134)
- Cdk5 (cyclin dependent kinase 5)
- Cend1 (cell cycle exit and neuronal differentiation 1)
- Cntnap2 (contactin associated protein-like 2)
- Comt (catechol-O-methyltransferase)
- Coq8b (coenzyme Q8B)
- Dab1 (disabled 1)
- Dll1 (delta like canonical Notch ligand 1)
- Faim2 (Fas apoptotic inhibitory molecule 2)
- Foxp2 (forkhead box P2)
- Gas1 (growth arrest specific 1)
- Gba1 (glucosylceramidase beta 1)
- Gli1 (GLI-Kruppel family member GLI1)
- Gli2 (GLI-Kruppel family member GLI2)
- Gnpat (glyceronephosphate O-acyltransferase)
- Grid2 (glutamate receptor, ionotropic, delta 2)
- Herc1 (HECT and RLD domain containing E3 ubiquitin protein ligase family member 1)
- Hspa5 (heat shock protein family A (Hsp70) member 5)
- Igsf3 (immunoglobulin superfamily, member 3)
- Kif14 (kinesin family member 14)
- Kndc1 (kinase non-catalytic C-lobe domain (KIND) containing 1)
- Ldb1 (LIM domain binding 1)
- Lhx1 (LIM homeobox protein 1)
- Lhx5 (LIM homeobox protein 5)
- Lmx1b (LIM homeobox transcription factor 1 beta)
- Lrp6 (low density lipoprotein receptor-related protein 6)
- Map2k1 (mitogen-activated protein kinase kinase 1)
- Nav2 (neuron navigator 2)
- Nfix (nuclear factor I/X)
- Nrxn1 (neurexin I)
- Ophn1 (oligophrenin 1)
- Pantr2 (POU domain, class 3, transcription factor 3 adjacent noncoding transcript 2)
- Pcnt (pericentrin (kendrin))
- Prox1 (prospero homeobox 1)
- Psap (prosaposin)
- Ptpn11 (protein tyrosine phosphatase, non-receptor type 11)
- Rfx4 (regulatory factor X, 4 (influences HLA class II expression))
- Rora (RAR-related orphan receptor alpha)
- Serpine2 (serine (or cysteine) peptidase inhibitor, clade E, member 2)
- Skor2 (SKI family transcriptional corepressor 2)
- Slc25a46 (solute carrier family 25, member 46)
- Smo (smoothened, frizzled class receptor)
- Sptbn2 (spectrin beta, non-erythrocytic 2)
- Trnp1 (TMF1-regulated nuclear protein 1)
- Ttc21b (tetratricopeptide repeat domain 21B)
- Ttll1 (tubulin tyrosine ligase-like 1)
- Tuba1a (tubulin, alpha 1A)
- Ulk1 (unc-51 like kinase 1)
- Usp9x (ubiquitin specific peptidase 9, X chromosome)
- Whrn (whirlin)
- Wnt1 (WNT family member 1)
- Wnt7a (WNT family member 7A)
- Zfp365 (zinc finger protein 365)
